# H3K56ac_H1 (part 2 of 2)

Organism: Homo sapiens
Source: Harmonizome dataset Roadmap Epigenomics Histone Modification Site Profiles
Set type: histone modification site profile
Association: gene-histone modification site profile associations by modification of histone near gene in cell or tissue
Measurement: histone DNA-binding by ChIP-seq

Genes, continued:
ACBD4, PGGT1B, NUDT9, BNIP2, SNW1, LOC646626, RRAGA, CCDC124, PPP6R3, ERO1A, KLF10, PSORS1C2, LEO1, LOC100289495, CAMKV, RPL26, STON1, PDCD2L, KCNK1, CCT8, MAP3K21, PFDN1, FAM131B, TUFM, TMEM237,
PTOV1, IGFBP6, TSG101, SYVN1, HAS2, DDX51, GAPDH, ZNF263, EIF2A, FBXO17, HNRNPA3, AFG1L, MRPS9, MEA1, SMARCAL1, OSBPL11, SERP1, ERGIC1, SACK1H, RAP1B, MORF4L1, ATG12, ARFGEF3, HPD, MTHFD1,
ACAD11, LAMTOR2, SMARCE1, ZNRF3, SIRT5, BPHL, IQGAP2, SUMF2, FAT4, LPCAT4, DEDD, CCR10, MST1R, EP300, MPV17, SOX11, ECI1, ARFGEF2, HIPK3, KCTD18, TAF1, UBE2G1, PLCD3, CGGBP1, SETDB1,
FAM149A, HNRNPDL, DNAAF8, MCCC1, PPP2R3B, KPNA4, DNPH1, GOLGA5, MED29, C1RL, SFT2D1, C21orf91, ATP5F1D, MTF1, TFB1M, EGLN2, PCSK5, ADO, PPAN, LOC652276, ALS2, CHMP2B, DGAT1, FANCF, MND1,
CBLB, FERMT2, OTULINL, AUP1, PIKFYVE, RUSF1, AFDN-DT, SACS, TIGD7, ZNF823, SOCS6, CEP44, ZNF710, TRPS1, CPSF6, CRIPAK, HAUS8, FAR1, PRSS22, CYP4V2, B3GALT6, MCUB, TNFRSF8, UHMK1, JPT1,
PGAM5, DDX46, LPIN1, PRDX5, CHMP3, FIGN, DMTF1, EFHC1, RNF214, PSMG4, PCNA-AS1, UGGT1, FAM241B, NCOA7, MATN3, SUGCT, CHMP1B, MADD, LDB2, CYYR1, USP10, CASC3, WASHC4, NCKAP5L, MIR1292,
CEP250, ZNF215, NANP, SCAF4, ZNF408, RSPH3, ASPM, NBN, NDUFA11, H2BC14, BCCIP, METTL21A, WDR86, FOXN3, HSCB, LSM7, FRZB, ZMYM5, ZNF559, CNOT8, DDX59, SEC23IP, IGF2BP1, ETFB, SPAG9,
RHBDD3, TMEM200B, POC1A, RNF213, CALM2, EMC2, PRKCSH, SEC61G, UBXN1, C3orf38, BRPF1, SESTD1, PEX6, GLG1, IPMK, SPCS1, TMEM229A, SLC7A7, WASF2, TRIM13, PYGL, YWHAE, PARP16, LTA4H, EPC1,
MAPK1, HMCES, FOXI3, NPTN, ZNF84, PCDHB2, JAGN1, FIP1L1, GTPBP1, PHF14, DCTN1, PXT1, COLGALT2, LRRC41, PRIMA1, FAM162A, TTC14, LARP7, TSLIG1, PLIN2, ARMC7, IBTK, MFSD6, ANLN, MRPL30,
KLF16, SAFB, PTPDC1, OPA3, RFWD3, CAAP1, SHPK, MATCAP2, ARPC5, ZNF696, PEMT, NAMPT, CDC42BPG, PTK6, SFR1, VPS33A, LRIG3, SCN5A, PGBD4, CHST10, PUS1, WAC, NIBAN2, COPS7B, THAP7,
CCNL2, NMB, IRF3, CRYGN, FA2H, POFUT3, AZI2, BYSL, SHPRH, MRTO4, TRIP12, SLC30A6, SERINC5, NOL4L, ZBTB39, RAB4B-EGLN2, RPS3A, TXNL1, PIM1, ADAM10, PTPN4, NDUFA13, XKR8, COPS6, MARK3,
TMEM217, ZGRF1, ATP6V0D1, UBXN2A, EGR1, AKAP7, MAGEF1, COX7A2, ARL2, ZFC3H1, LOC100288842, RAB3C, XPO5, DENND1A, C1orf21, SARAF, ATAD2B, CFL2, ACSF2, SLC2A8, RRP15, ZRANB3, RECK, NEXN, PEX7,
LRBA, PHRF1, PLK4, IFT74, SNRPF, ZFP30, BMP4, ERLIN1, LRR1, UBE2S, HMGCR, CC2D1B, NDUFB7, FAH, NDUFAF6, MRPS12, CRTC1, C1GALT1, RCBTB1, IGHMBP2, FBXO27, DNM1, THAP4, SIDT2, SMARCB1,
TROAP, H2AC15, CRCP, HFM1, RFK, PEPD, RAB10, DHPS, BANF1, ARL3, TONSL, SNORD17, FBXL17, HS3ST3B1, WNK1, RAD21L1, ABHD12, NDUFS1, NCKIPSD, NDUFV3, PRKAA1, ATP6V1B2, FREM2, NDUFA2, IKZF2,
CDCA7, RELL2, CDK8, CUL3, VPS54, MEST, FAM120C, FEN1, EAF1, LCORL, DNAJC19, CEBPZ, PRDX4, G3BP2, C1orf53, TGM2, HCFC1, IL4I1, SRP72, FN1, CXCL3, DDX5, LRRK1, STBD1, KHDRBS1,
FAM177B, RAP2A, RO60, UAP1, EFCAB12, SCCPDH, CTDSPL, STARD3, AHI1-DT, CCDC167, SRSF6, GCC2, CXXC4, GFM2, LOC100289230, NFKBID, MALSU1, WSB1, TRIM59, PARS2, CDC37, PRDM5, IBA57, SMC3, IDI1,
TMEM37, AADAT, RAD50, ACTR3, WBP11, BRCC3, MIR3613, MSANTD3, DMC1, NCOR2, NUDT2, SLC31A1, TOP2B, LINC00339, MAP2K2, PPP3CA-DT, NIN, CDCA5, SEMA5A, MIR564, BRF2, SMG7, FBXO30, SUN1, RIMOC1,
ATF2, SPECC1L, SNAPC3, SLIRP-OT1, LSS, SLC6A9, TRMT10B, LRRC23, TRIM44, NBEAL1, MCM2, HOOK3, CWC27, GPBP1, NIPSNAP2, SNHG15, ABCC5, MYCL, RBM25, PLOD1, TLCD3A, PTGR2, GRID2, BIRC7, UNC5C,
TTC4, EPCIP-AS1, NRAS, RASA1, DUS4L, NUFIP2, DLL3, AACS, PCYOX1, ATP5PB, CTNNBIP1, RB1CC1, TMEM9B, H3P6, LENG8, VPS45, TRIM46, H2AC20, NFATC2IP, H2AZ1, WDR48, ERCC6L2, SLIRP, SYDE1, CPSF1,
H2AC8, PSMD9, BTBD8, SELENOT, CLDN19, KCTD8, TRAM2, LCAT, PELI3, IFT80, USP48, LETM1, CSTF2T, TOR3A, SLC22A17, PCSK9, HERC1, RPS28, KCTD11, CLK2, CHSY1, PBX3, IRS2, SNRNP40, CHCT1,
DISC1, MIPOL1, CREBRF, ATP6V1C1, RNF111, INO80, EMC7, SLC15A1, UBE2R2, DDX31, MTIF2, SMAD5, GPC6, GRPEL2, RPF1, KCNT2, TMED4, PRKAG1, RBSN, RYR3, SPATA12, WNT5A, SLC43A2, SRSF7, CLN8,
FASN, PAWR, CPTP, CAPZA1, ITFG1, RAB15, MIR632, TM7SF3, ASXL2, RGS5, TSLIG2, SETD9, RBM43, GMEB2, ZNF181, ASB3, LOC150776, ECHDC1, NUP62, MRPS14, SEC24D, DXO, SREK1, SNORD60, USP42,
HACD3, OXA1L, TRABD2A, GCLC, NEU1, PLEKHH1, RRM1, SGSH, PIF1, PTK7, USP6NL, NUP88, SND1, CITED2, NUDCD3, KCTD16, CDT1, FHIP1A, MAD2L1BP, DBNDD1, DOLK, KDF1, MIR4453, ZFAND6, UBXN7,
ATF7, STT3A, ARB2A, ABCG2, ABCD3, MYBBP1A, DCPS, BHLHA9, ZNF420, YES1, ZNF398, INTS10, ZNF575, SPOPL, CCDC24, ILF2, TAF4B, SWI5, TXNDC12, CDC23, XRCC2, NKAPD1, RAD17, XXYLT1, SP1,
CIDECP1, MAP4K5, SRPRA, ALDH1B1, SAV1, TMEM41B, TOP1MT, ITFG2, MAP7D1, MAP1S, UBE3A, PEAK1, HAPSTR1, TMEM18, SCARNA16, ULBP1, SSBP2, SETD6, PUM3, COX10, MAGOHB, WDFY3-AS2, IPO7, AARD, PATL1,
LOC148413, BSCL2, SMARCC1, ABL2, NDUFA10, ADGRV1, ADAMTSL1, MRFAP1L1, ARHGAP5-AS1, LLGL2, CUX1, MGST2, TMEM258, ZNF697, FAM149B1, GRK5, RPS27L, LRRC57, RGMB, EEPD1, SIGMAR1, C1D, PTPRJ, LONP1, SNORD12B,
NSD2, PALS1, VPS53, MVD, DCAKD, TNFRSF10D, NFKBIA, ANKRD33B, OGG1, SLC15A4, BMPR1A, BRI3BP, QSER1, RPL7L1, SNN, FAF2, FGF4, METTL6, TMEM222, SPG7, PDSS2, SUPT7L, DESI1, DPY19L3, CRISPLD1,
THADA, RASAL2, MAPKAPK5, FGF14-IT1, RCAN3AS, SLC9A8, HACL2, GOPC, VPS13B, TOP1, MIS18BP1, GAL, PITHD1, MRPS21, COQ8A, ARL5A, POR, PML, MRPL38, BORCS7, MANBA, BICD2, VAMP1, DIO3OS, LIPG,
TAOK1, TXNDC17, GLCE, SKA1, TERF2, GOLM2, MRPL44, EOGT, BOLA3, EIF3I, TMEM234, CARMIL1, TUBGCP6, C19orf33, SLC3A2, SNORA50C, KIAA1191, SDE2, KANK1, CASP8AP2, CLN5, DCUN1D2, EHD4, KDM5A, CENPC,
SLC35F1, GJA1, ZFP1, CORO1C, SNHG29, CLIP1, KRI1, APPBP2, GARRE1, MED19, INTS13, CCDC80, NT5C2, ZDHHC20, SCAMP1, NRIP1, LACC1, POM121L2, CLMP, XKR5, H4C2, TTC3, MED13L, IPO8, TNRC6A,
NXF1, MRPL21, HEATR1, TYMSOS, TRAF3IP2, RPS26, CDKAL1, NDUFB5, SLC9A3-OT1, CS, ZYX, STEAP2, UNC79, C6orf120, TOMM20, FOXH1, RPAIN, TNS2, APOE, CYB5R2, FMR1, SUCLG2, LATS1, LOC344967, SAE1,
NOP56, OSBPL1A, KCNK5, TALDO1, SNU13, DCP1A, SIAH2, CENPV, TMCO1, OR4F6, PHF7, RAB22A, GLI4, ZNF649, ACTR2, PRR19, S1PR3, LPP, CCT6B, XKR6, NKIRAS2, USP28, PMS1, TYK2, DNAAF5,
PAIP2, METTL16, RAP1GDS1, MAP3K4, DDX23, DIAPH3, ZNF559-ZNF177, MIR1281, B3GALNT2, TIPIN, CDKN1C, CLHC1, C14orf119, SEC16A, DCP2, INPP5F, LOC100130987, ZNF24, SF1, NEK6, PMS2, ZBTB4, ATF6B, TOPBP1, TMEM120B,
CIPC, TDP2, SP2, DCTN6, EMC4, DMKN, ARSA, SYNCRIP, WASH2P, MMADHC, ZNF829, GDE1, MIR3124, OSBPL8, GOLT1A, RPLP1, CBX1, SSTR2, MRM1, MZT1, DPH7, DSCC1, ZSCAN12, LRP6, GPR161,
ZBTB1, SLC39A6, SYNDIG1, RPL7, TMEM14C, ERICH6, TBC1D31, ZNF335, IMMP2L, DHRS4, S100PBP, SNORD45A, SLC16A13, CYB561A3, RABGEF1, PCCB, EXOC5, RALGAPB, MIR3917, ARFIP1, MAP4K4, ANXA4, PRDM10-DT, RAB11FIP2, ARFIP2,
RBM5, CBLL1, BRAT1, LRRTM4, SLC7A11, TARBP1, TMEM63A, ZNF689, CCDC157, PCDH7, TMEM79, PBX1, USP15, TMSB4X, NSUN7, SLC20A1, ANKRD17, CCNB1, PXYLP1, TUSC3, PAICS, PPP1CC, PROSER1, U2SURP, CD300A,
LARS1, MRPS28, SLIT1, GNG2, RFT1, NDC80, TOX4, ATF1, ECE2, MRPS7, LIPT2, ACTN4, TOGARAM1, HACD1, HIPK2, MSRB3, TSEN15, SEC14L5, EMG1, DBF4B, ACTB, SMURF1, GRK6, SMCO4, CAVIN3,
ZNF837, DVL2, PSME2, HPS3, BTBD7, MCM5, TUBG2, SZT2, VPS13D, ARL2-SNX15, MPI, USP4, CRIPT, PACSIN3, ZNF346, MTA2, ZBTB49, METTL18, AGPAT5, ZNF345, MICALL1, HLTF, SENP7, CDC73, KIF20B,
STMP1, SERPINE2, XRN2, PPP3CC, USP53, TSEN54, ACTG1, TMEM59, NCOA2, XRCC5, PCF11, TSEN34, CDH3, SCN4B, POLR3E, MTR, DCLRE1C, LAMC1, EIF1B, SMIM8, UBTD1, HSPA14, TST, SMIM14, KCNG3,
TNKS, DNAAF10, KCTD15, B4GALNT1, CCDC171, FBXO44, CCT6A2P, MAFG, MOAP1, LARP1B, MRPS26, IL38, CCNG1, TMEM87A, AJUBA, ACADM, ENTPD5, GPR63, ATRAID, MTHFD2L, COA8, MPHOSPH8, MYPOP, FAM32A, MTHFS,
LOC643770, TMEM243, IFNAR2, TMEM183BP, HINT2, NLN, POLR1E, TMEM43, GMEB1, COL21A1, ZNF487, AMPD2, ATG2B, ADRM1, ACP1, WDR77, JTB, MTFR1L, RPL23, NR1H2, CNIH4, ACBD3, DYNLT2, RAP1A, CLNS1A,
TSGA10, ANXA6, OSBPL6, TRMT13, MACROD1, CD320, STRN3, ITGA1, CSTB, AAR2, MRPL11, RPS13, RAD1, FADS2, GNPNAT1, CWC22, ZSCAN31, RNPS1, ADIPOR1, DONSON, HSPA9, TIMM44, PEX13, NUDT21, SLC4A1AP,
PIGF, ERCC5, RAB21, NDNF, FLAD1, HECTD2, TJP1, CDKN3, DTX4, MEAK7, UBE2W, STMN3, NCAPH2, LINC00526, AMT, CCSER1, SH2B1, MBTD1, SMURF2, BBS10, ZNF566, GTF2F1, CAPZA2, PCGF6, AHCTF1,
RPS25, CPEB4, PPP2R5A, KDM7A, FAM171B, OTUD7B, NUTF2, ARL6IP1, AP2A1, MIR2110, NEGR1, BORA, SNX22, KDM2A, POLM, DZIP1L, MSANTD2, FABP5, RMDN1, B3GNT1, VMA21, PLA2G3, PSKH1, SEC23A, IARS1,
KLHDC4, AARS2, ECH1, PLEKHG3, TBCE, FKBP10, SOWAHB, TCAP, NARF, CFAP36, ZNF250, CCDC180, VOPP1, DHX9, EEF1AKMT2, STK10, LOC392232, UST, IFT70A, MYH2, MPZL3, B9D1, AUNIP, FBXL6, HAAO,
HIGD2B, PARK7, RPL22L1, ACD, HSPH1, COX16, UCP2, ANKRD40, NUP93, PRDM14, PRORSD1P, DTL, SH3GLB1, TMEM115, ARMC10, SETDB2, IFFO2, DHCR7, KIF5B, PTGES3, UQCC1, SWAP70, SAPCD2, MT1IP, STRN4,
MLH1, COPS7A, NFS1, ZNF425, CCDC121, CYB5R5, FBXO48, MSRA, ADAMTS16, PABIR1, NDUFC2-KCTD14, DDX6, FAM216A, TRAPPC13, ZFAND4, CD2AP, ZNF672, PICK1, BLTP3A, CCDC150, RNF25, SLC25A28, EXO1, ATP5PD, SCAF8,
LIN52, ALDH6A1, BMS1P4, BRWD1, TAF3, RAP2B, C8orf33, MAP3K14, ROGDI, EFNA5, THEM4, LOC100507634, LRRC42, ST6GAL2, STRADA, NIPSNAP1, BTBD9, OAT, TAX1BP3, FSD1L, SMIM20, BTG1, MPST, SKIC3, UNC13A,
DDX28, MTERF4, POGK, TBCK, PRKCG, LOC100128398, GPBP1L1, TRNP1, MMUT, CCDC40, TYW5, HAUS2, SNORD75, PFN1, WDR12, PPME1, RPL27A, TMEM167B, SHISA5, KLHDC3, JRK, KARS1, EIF3D, ANKRD12, DMXL2,
TTI1, AFTPH, SPMIP4, BBOF1, KLHL21, RPS6KB1, ZKSCAN3, H3-3A, BCAM, TSNAX, MIR760, TBC1D22B, NMU, ZSWIM4, NDUFS8, SPEG, STAM, LSR, ZNF397, EMB, SPCS3, USPL1, CAMSAP2, PNPLA6, ZNF644,
SPIRE2, MTRF1L, YAE1, FAM13B, TRIP13, AFF4, PLGRKT, EXOSC7, DNAJC25, GLRX3, RNGTT, DUS2, ME1, NCLN, UBAP1, LETMD1, HMCN1, STK26, RBM14-RBM4, ZC3H12A, C9orf163, COPB2, BORCS8, ZNF18, NDUFC2,
RANBP10, FKBP4, NMNAT1, NFE2, CCN3, SGO1, CCDC134, COL4A2, PTAFR, GEMIN4, TK1, PSMG1, FHIP1B, BUD31, ZNF565, SMAD3, SMNDC1, TRAIP, NIT1, WDR83OS, GLYR1, KREMEN2, PHYH, SMAD2, KAT6B,
FLJ37035, NUP35, R3HDM4, PEX39, POLG, TMEM121B, COXFA4L2, RNF2, TAF1B, ACP2, RCE1, EHD1, ZNF670-ZNF695, UQCR11, MTIF3, GTPBP2, IMMT, FNTB, CCDC43, DYNC2I2, PSCA, SALL3, LINC00612, TMC5, GTSE1-DT,
CLASP2, THUMPD2, DICER1, ZNF428, TMEM63B, FADS3, GABPB1, GABRA2, PREB, GPS2, TP53INP1, SOCS5, DPH5, PHAX, IL12B, MDH1B, POLR3A, PRKCQ, HNRNPA1P10, ARHGAP1, MARCHF6, THAP8, CIAPIN1, AGPS, ASAP3,
PNKD, MYL12A, COPE, COQ8B, BSN-DT, FBXO40, RSL1D1, CDKN2AIP, SENP5, MRTFB, FANCG, WARS2, TIMELESS, TFCP2, PCNT, RBM26-AS1, CHSY3, RSAD1, SNRPB, DROSHA, TBXAS1, EIF4E2, CFDP1, BOD1L1, CSMD2,
LOC286059, LTV1, RBBP7, BET1, SKAP2, FIRRM, ZNF341, QTMAN, KITLG, RNF4, SHANK3, UBR4, TTC31, SLC25A23, ERAP1, CSTF3, ERGIC3, FAM201A, MAFG-AS1, TIGD4, SERTAD4, CCDC169-SOHLH2, TP53RK, MINDY1, MRPS6,
ADORA1, CEP135, WDR37, SUMO1, BAD, CELF1, SCO1, SLC30A9, BCAP29, PIK3AP1, POLR2F, CFAP61, ZMIZ2, GUF1, CMTR1, DDX41, NXNL2, SOX12, LOC391322, DTX3, SERINC1, KANSL1L, DHX30, MRPL16, MYG1,
NAA30, HEXIM1, PTDSS1, DNAJC30, HSPA4L, PREX2, POLI, ALKBH4, PRIM1, METAP1D, SUZ12, UROD, GLYCTK, PAPOLA, RNASEH1, OGFOD1, CLPX, SNX14, ANAPC13, TRIM68, ACAP3, TTC22, PDCL3, SUPV3L1, CCDC77,
AGGF1, ZBTB35, BAG5, CEP170B, NUSAP1, DLX5, LYSMD3, TBCB, RSU1, LOC100131691, SLC9D1, REEP3, STXBP4, HNRNPH1, DEPDC5, SMCR8, SLC7A5P2, CD99P1, C2CD3, PHKG2, DCAF1, PANK2, XPNPEP1, RNU6ATAC, DDB1,
FPGS, WDR82, IARS2, ADAMTS1, AHSA1, MDM2, C1orf54, ANKRD39, CEP76, MIR4262, RPL36AL, RCOR3, ABCC10, EEF2, C22orf39, CCDC12, ARRDC1-AS1, UFL1, RPL27, NECTIN3, SGTB, GTF3C6, MTRFR, STK4, PACS1,
ZBTB18, GPN3, TTK, CD44, KLC1, CCL2, PSMC3, TIMP4, CHRAC1, EDRF1, CNDP2, CBL, MTCH1, RNF157, BOLA3-DT, SUMO2, MEGF6, ATP6V1G2, DPY30, RGP1, FOXN2, CZIB, SLC25A36, BICD1, AFG3L1P,
CBFB, TCEA1, PGM1, EED, ITGB8, MRPS27, SLC29A2, NFKBIL1, PLCL2, TRMT5, METTL9, MBD6, SMC5, CLCN3, EIF1AD, LIN9, ACLY, ATAD1, RIN1, CFAP68, SF3B5, CAND1, BLOC1S5-TXNDC5, GEN1, ERBB3,
CARS2, DBR1, QARS, ZMYM1, ABHD5, CSK, C1orf220, CELSR3, GNAQ, RIPK1, MIMS1, USP20, FABP3, NAA40, COX7C, ZNF260, HARS2, TM2D1, ECD, GLUD1, USP37, COQ4, BARD1, ARK2N, RAD51,
ZNF483, PUF60, RASSF2, SNORD27, TOLLIP, ORC1, TMEM132D, RPUSD3, PRICKLE1, NR1H3, LRRC8D, ZNF154, MIR1204, PVR, ATL1, ESD, ATAD3B, RNF6, SLC6A6, ZNF568, DNAI7, TMEM220, SEC24C, OIP5-AS1, FUS,
GOLGA3, MARK1, ASB8, TWF2, ZSCAN26, PDP1, DNAH3, MIR1470, MPLKIP, ME2, MIF, STC2, KPNA6, PIAS4, NSD1, PTPN11, STK39, LARP4, PHB1, CDC26, CCNC, NUP205, SLC16A5, USP16, ZNF331,
EPHA8, TMEM52, RAB8B, HSD17B14, DR1, DGUOK, EYA3, COG3, LOC100289361, WBP1L, ENTPD3-AS1, DCTN5, AASDHPPT, SLC39A8, ENTR1, ODR4, MYH10, PDE12, ANGPTL2, DDX1, HSPA8, TWNK, SLC35B2, TRPC4AP, ACER2,
COPA, ART5, MLST8, CLOCK, SWT1, TPCN2, BORCS8-MEF2B, STAU2, ANKRD16, KIF5C, RBM4, GLTP, CYB561, ANKHD1-EIF4EBP3, RSRP1, PSMC3IP, ZXDC, TMEM143, RWDD1, AFG3L2, SMARCC2, TMEM267, DCAF6, TRIM11, RAC3,
TMEM9, POLD3, DHRS3, PSMD3, ARPC4, ZFAND5, ATXN7L3, ANXA9, SLC35D1, MGAT2, LOC100507053, BAG1, RFC2, SLC25A32, CNOT7, PLEKHA7, ZFR, SLK, XRCC6, CNPY4, CDC45, PRDM11, PARD6A, NELFB, SLITRK5,
ZIK1, RBM4B, ABRACL, ZNF471, BCL2L13, GPM6B, PREPL, ZBED3, INSIG1, TAF1D, PDXK, PRKAB1, LINC02872, RER1, FLVCR1-DT, DPM1, TMEM87B, GRHL2, GANC, S1PR2, USP32, STXBP3, ZNF714, SLC25A25, ZNF518A,
CD46, ATE1, TPR, ANAPC16, MRPS25, POC5, CANX, ALX1, PARP4, CSNK2A1, TAPBPL, XPO1, TMEM39B, BAZ2B, ADGRG6, CEP57L1, TUBG1, B4GALT3, FST, RYBP, UBE2Q2, CAMKMT, ATG16L2, GSTCD, MYLK,
ORC3, SRD5A1, SNORA16A, GATC, SLC25A30, DHX36, COX17, C2orf42, SLC15A3, FOXA3, CARS1, NIF3L1, DNAJC11, SMG1, PLPPR3, RAB5B, ZC3HC1, RPL37, CYSTM1, SNX30, FAM50B, PANK1, STAM2, EHMT1, EEF1AKMT3,
PLEKHH2, NOVA1, G6PD, FMC1, AP1M2, COQ9, LOC100129518, RBM18, THBS3, THAP7-AS1, HGS, HSP90AA1, NUP153, ARHGEF17, CISD1, UBAC2-AS1, FOXB2, MZT2B, PTPN9, SMG5, PPIB, PARP2, AARS1, AGTPBP1, CDKN1B,
HARBI1, ATG13, MAP3K11, PRPF38A, TRIQK, FXR1, NSUN2, H2BC15, DKFZP434A062, MIR933, PARP14, SH3GL3, AKAP10, VDR, TGOLN2, PI4KA, GGA1, AEBP1, COLCA1, MAP3K5, MSL1, ZNF660, AMACR, EGFEM1P, MIR3184,
MARF1, TOP6BL, SLC22A15, ZNF846, VAPA, MIR3153, CDR2, MTCH2, PSMA4, GOSR2, TMEM98, BBLN, MNMIP1, TMEM97, PTPA, COPS8, DHRS12, PBDC1, KIF1C, DTD2, TRIM41, GMNN, COPB1, RAB1A, DEPDC4,
DUSP1, EXOC7, DNAJC25-GNG10, RPA1, PIAS2, FBXL12, WDR27, PRUNE1, EXOSC1, LOC100131564, RSPRY1, RBM34, ST7L, ISCA1, FZR1, B3GAT3, PEA15, PIGP, VPS37A, SOWAHD, ITPR1, GAA, ZSCAN30, FRG1, NFYB,
DUSP19, TCEAL8, QRSL1, TTC8, GDF5, GMDS, ANAPC1, FAM156A, COX7A2L, ZIC3, RABEP2, KDM8, MLKL, STAT5B, PSPH, DCAF11, RCHY1, PHKB, ZNF785, MRPL24, LSM14B, DCAF8, FZD3, CYB5R3, PRR12,
ATG101, ADI1, SNORD2, SRM, MTREX, INHA, IST1, NGDN, HSPA5, INTS12, FOXP1, GINS3, TCP11L1, UQCRB, DACT1, INKA2, MAPK1IP1L, PDE5A, SOX5, PSMD7, MPDU1, DET1, DNA2, MIR484, GJC3,
EARS2, PPP5C, KIAA0825, ZNF317, DICER1-AS1, MB21D2, MALT1, CTSF, IRF2, TIMMDC1, SAMD12, SNX3, NFE2L1, LOC81691, ATAD3A, SPAG7, TRHDE, MORF4L2, AZIN1, CENPQ, CCDC186, SUGP2, ZNHIT3, SLC66A1, CHCHD5,
BTG2, METTL4, HOMER1, SPRING1, GTPBP4, PRKAA2, MRPL12, PLPP1, DEPDC1B, RNLS, FAM86EP, SPPL2B, ZNF542P, LIAT1, DHDDS, VRK2, MTG2, ACAD9, SGTA, CNPPD1, EMC1, PHTF1, IRAK1BP1, ZFAT, CYB561D2,
DPM2, HAX1, REEP5, NONO, LSM1, ITGB1BP1, PSAT1, PSIP1, ACOT13, VPS25, SLC5A3, LRP12, UBE2V2, EPB41L2, JAZF1-AS1, RPAP2, C4orf36, ST20, ZNF385D, PDIA4, UNC119, STIL, ZRANB2, NME6, MIR4469,
DNAJB14, DDX52, ARID1B, KLHL11, BRIX1, KCNK15, PGD, CHST14, CLDN12, NOL12, MIR1468, LNP1, RHOA, PEG10, NUB1, C11orf68, LIMD2, SPCS2, SIRAL2, ATG3, MT1X, PTN, DNAJC4, TMEM68, PITPNB,
APEX2, CWC25, PPP4R1L, MTMR10, TUBA1A, TSNAX-DISC1, RASA2, N4BP1, RNF34, NFYA, RNF146, ZNF41, ATP6V0A2, SEPTIN11, PPP2R3C, TENT5C, NIBAN1, IP6K1, ANGEL2, KCNH8, TCOF1, VTA1, DEF6, IREB2, FBXW2,
RNF38, ZNF75A, CEP85, DIS3L2, ZNF134, WDR53, ATL2, NSRP1, SMIM12, ERH, SMO, NHSL2, NUP188, ABHD14A, CLTC, COQ2, BTF3L4, RAB5A, TXNIP, XTBD1, ERP29, ZMYM2, DDAH2, DANCR, CHST6,
GNB4, ZNF766, CRIM1, WASHC5, PPP1R12A, AMN1, VRK3, ANKIB1, FRA10AC1, ADPGK, ZNF300, INTS14, ZDHHC17, PELI1, IPO9, ZDHHC5, PSMA5, LINC00488, POLR2A, EIF3F, NDUFAF7, NDFIP1, SCARB1, WDR4, BLM,
PDCD4, TIGD1, PAIP1, DKK3, ZNF613, ZBTB45, HACL1, SNX9, HARS1, MRPL2, ASH2L, IRS1, USE1, CTH, UBQLN1, CHST4, LAMB2, MRPS18C, LRP11, SMIM26, SLC12A9, WDR1, ZFAND3, MLLT11, GLMN,
WBP2, TPK1, ASIC1, ADAMTS7, DDX42, HINFP, NUP54, MIR4674
